# (2R,3S)-Chlorpheg

Organism: Homo sapiens
Source: Probes & Drugs

Targets (5):
- CYP2C19 (cytochrome P450 family 2 subfamily C member 19): biochemical pActivity 4.6
- CYP2C9 (cytochrome P450 family 2 subfamily C member 9): biochemical pActivity 4.4
- CYP2D6 (cytochrome P450 family 2 subfamily D member 6 (gene/pseudogene)): biochemical pActivity 5.6
- KMT2A (lysine methyltransferase 2A): biochemical pActivity 4.4
- MEN1 (menin 1): biochemical pActivity 4.4
